Organism: Xenopus tropicalis
Source: Alliance of Genome Resources disease annotations
Evidence codes: IEA electronic annotation

Associated genes (1):
- alg13l (ALG13, UDP-N-acetylglucosaminyltransferase subunit-like): implicated via orthology, IEA based on ALG13 (Hsa)

Disease: developmental and epileptic encephalopathy 36
A developmental and epileptic encephalopathy characterized by X-linked dominant inheritance of infantile onset of seizures, delayed psychomotor development and in some patients dysmorphic features that has material basis in heterozygous mutation in the ALG13 gene on chromosome Xq23.
Identifier: DOID:0080470
Synonyms: ALG13-RELATED CONDITION; DEE36; early infantile epileptic encephalopathy 36; EIEE36
Parent terms: is a congenital disorder of glycosylation type I; is a early infantile epileptic encephalopathy; is a X-linked dominant disease; is a developmental and epileptic encephalopathy
